GO term: auditory receptor cell development
Species: Sus scrofa
Database: Gene Ontology annotations
Description: The process whose specific outcome is the progression of an auditory receptor cell over time, from its formation to the mature structure. Cell development does not include the steps involved in committing a cell to a specific fate.
Identifier: GO:0060117
Synonyms: auditory hair cell development
Parent terms: is a inner ear receptor cell development; part of inner ear auditory receptor cell differentiation
Child terms with annotated genes: auditory receptor cell morphogenesis (5)
Aspect: biological process
Evidence codes: IBA biological aspect of ancestor; IEA electronic annotation

Genes annotated directly (3):
- SLC4A7 (solute carrier family 4 member 7): involved in, IBA
- PAFAH1B1 (platelet activating factor acetylhydrolase 1b regulatory subunit 1): involved in, IEA
- KCNQ1 (potassium voltage-gated channel subfamily Q member 1): involved in, IEA

Further genes annotated to more specific terms (5):
SOD1, WHRN, MYO3B, CLRN2, PLS1
